# cytoplasmic side of plasma membrane

Organism: Arabidopsis thaliana
Source: Gene Ontology annotations
Aspect: cellular component
Evidence codes: IBA biological aspect of ancestor; IDA direct assay

The leaflet of the plasma membrane that faces the cytoplasm, including any protein embedded in, attached to, or peripherally associated with it.

Genes annotated directly (15):
- AT2G43850 (Integrin-linked protein kinase family): located in, IDA PMID:27208244
- AT3G28270 (transmembrane protein, putative (DUF677)): colocalizes with, IDA PMID:26240315
- AT5G58300 (Leucine-rich repeat protein kinase family protein): is active in, IDA PMID:35017541
- ATPI4K ALPHA (Phosphatidylinositol 3- and 4-kinase family protein): located in, IDA PMID:34010411
- BSK1 (BR-signaling kinase 1): is active in, IDA PMID:39077775
- CSI1 (binding protein): located in, IDA PMID:20616083
- NPG1 (tetratricopeptide repeat (TPR)-containing protein): is active in, IBA | located in, IDA PMID:34010411
- NPGR1 (no pollen germination related 1): is active in, IBA | located in, IDA PMID:34010411
- NPGR2 (no pollen germination related 2): is active in, IBA | located in, IDA PMID:34010411
- PHOT1 (phototropin 1): located in, IDA PMID:12172018
- SPC98 (spindle pole body component 98): located in, IDA PMID:12006626
- SSP (kinase with tetratricopeptide repeat domain-containing protein): located in, IDA PMID:19286558
- SYTA (synaptotagmin A): located in, IDA PMID:19088330
- TIL (temperature-induced lipocalin): located in, IDA PMID:19302169; IDA PMID:24028869
- TTL: located in, IDA PMID:15319482

Genes annotated directly: is active in, IBA (4):
SNF7.1, RGS1, MIND, SNF7.2

Further genes annotated to more specific terms (9):
- GG1 (Ggamma-subunit 1)
- AGG3 (guanine nucleotide-binding protein subunit gamma)
- XLG2 (extra-large GTP-binding protein 2)
- XLG1 (extra-large G-protein 1)
- GP ALPHA 1 (G protein alpha subunit 1)
- XLG3 (extra-large GTP-binding protein 3)
- RPM1 (NB-ARC domain-containing disease resistance protein)
- AGG2 (G-protein gamma subunit 2)
- AGB1 (GTP binding protein beta 1)

Identifier: GO:0009898
Synonyms: internal leaflet of plasma membrane; internal side of plasma membrane
Parent terms: is a cytoplasmic side of membrane; part of plasma membrane
Child terms with annotated genes: extrinsic component of cytoplasmic side of plasma membrane (11)
